Organism: Homo sapiens
Source: Enrichr library BioPlex 2017
Set type: proteins that physically interact with the named protein or belong to its complex
Resource: http://bioplex.hms.harvard.edu/

Genes (23):
- ALDH1B1 (aldehyde dehydrogenase 1 family member B1)
- BFSP2 (beaded filament structural protein 2)
- BMP4 (bone morphogenetic protein 4)
- CDC25C (cell division cycle 25C)
- FAM90A1 (family with sequence similarity 90 member A1)
- LDLRAD4 (low density lipoprotein receptor class A domain containing 4)
- LIPT1 (lipoyltransferase 1)
- LOXL3 (lysyl oxidase like 3)
- LRRC36 (leucine rich repeat containing 36)
- NFATC3 (nuclear factor of activated T cells 3)
- NR2E1 (nuclear receptor subfamily 2 group E member 1)
- NXPH3 (neurexophilin 3)
- OVOL1 (ovo like transcriptional repressor 1)
- PCK2 (phosphoenolpyruvate carboxykinase 2, mitochondrial)
- PEX11A (peroxisomal biogenesis factor 11 alpha)
- PRPF31 (pre-mRNA processing factor 31)
- TTLL3 (tubulin tyrosine ligase like 3)
- UBE3D (ubiquitin protein ligase E3D)
- ZBTB46 (zinc finger and BTB domain containing 46)
- ZFC3H1 (zinc finger C3H1-type containing)
- ZNF747 (zinc finger protein 747)
- ZNF764 (zinc finger protein 764)
- ZNF785 (zinc finger protein 785)

Set: SUFU
